PMC8390679-41467 2021 25186 MOESM5 ESM.xlsx-HOXD4-Unnamed 7 HOXD4
Homo sapiens, Enrichr library Rummagene transcription factors

Study: PMC8390679
Set type: gene sets mined from supplementary tables of open-access papers
Resource: https://rummagene.com/

Genes (35):
- ABLIM1 (actin binding LIM protein 1)
- AKIRIN2 (akirin 2)
- BEND4 (BEN domain containing 4)
- BPGM (bisphosphoglycerate mutase)
- C2CD4C (C2 calcium dependent domain containing 4C)
- CDK18 (cyclin dependent kinase 18)
- CDX1 (caudal type homeobox 1)
- DCAF5 (DDB1 and CUL4 associated factor 5)
- DDX6 (DEAD-box helicase 6)
- EPHB3 (EPH receptor B3)
- FBLIM1 (filamin binding LIM protein 1)
- GALNT6 (polypeptide N-acetylgalactosaminyltransferase 6)
- GCNT1 (glucosaminyl (N-acetyl) transferase 1)
- GLCE (glucuronic acid epimerase)
- HES7 (hes family bHLH transcription factor 7)
- HOXA9 (homeobox A9)
- HOXB6 (homeobox B6)
- HOXD8 (homeobox D8)
- ID2 (inhibitor of DNA binding 2)
- KMT5A (lysine methyltransferase 5A)
- LLGL2 (LLGL scribble cell polarity complex component 2)
- MCF2L (MCF.2 cell line derived transforming sequence like)
- MYO5A (myosin VA)
- NAB2 (NGFI-A binding protein 2)
- NCOA2 (nuclear receptor coactivator 2)
- NFKBIL1 (NFKB inhibitor like 1)
- PANK2 (pantothenate kinase 2)
- PDLIM3 (PDZ and LIM domain 3)
- RASIP1 (Ras interacting protein 1)
- RELA (RELA proto-oncogene, NF-kB subunit)
- SALL1 (spalt like transcription factor 1)
- SLC16A2 (solute carrier family 16 member 2)
- SLC25A26 (solute carrier family 25 member 26)
- TEKT2 (tektin 2)
- WDPCP (WD repeat containing planar cell polarity effector)
